Disease: Carcinoid Tumor
Species: Homo sapiens
Database: Comparative Toxicogenomics Database
Identifier: MESH:D002276

Marker or mechanism genes (22):
- MIR938 (microRNA 938): PMID 25105010
- MIR193A (microRNA 193a): PMID 25105010
- MIR410 (microRNA 410): PMID 25105010
- MIR409 (microRNA 409): PMID 25105010
- MIR369 (microRNA 369): PMID 25105010
- MIR34B (microRNA 34b): PMID 25105010
- MIR10A (microRNA 10a): PMID 25105010
- MIR370 (microRNA 370): PMID 25105010
- MIR224 (microRNA 224): PMID 25105010
- MIR136 (microRNA 136): PMID 25105010
- MIR146A (microRNA 146a): PMID 25105010
- MIR487B (microRNA 487b): PMID 25105010
- MIR34C (microRNA 34c): PMID 25105010
- MIR302D (microRNA 302d): PMID 25105010
- MIR154 (microRNA 154): PMID 25105010
- MIR155 (microRNA 155): PMID 25105010
- MIR432 (microRNA 432): PMID 25105010
- MIR494 (microRNA 494): PMID 25105010
- MIR30A (microRNA 30a): PMID 25105010
- MIR222 (microRNA 222): PMID 25105010
- MIR511 (microRNA 511): PMID 25105010
- MIR127 (microRNA 127): PMID 25105010
